GO term: 4-alpha-hydroxytetrahydrobiopterin dehydratase activity
Species: Canis lupus familiaris
Database: Gene Ontology annotations
Description: Catalysis of the reaction: (6R)-6-(L-erythro-1,2-dihydroxypropyl)-5,6,7,8-tetrahydro-4a-hydroxypterin = (6R)-6-(L-erythro-1,2-dihydroxypropyl)-7,8-dihydro-6H-pterin + H2O.
Identifier: GO:0008124
Synonyms: 4a-hydroxytetrahydrobiopterin dehydratase activity; pterin-4-alpha-carbinolamine dehydratase activity; pterin-4a-carbinolamine dehydratase activity
Parent terms: is a hydro-lyase activity
Aspect: molecular function
Evidence codes: IEA electronic annotation

Genes annotated directly (2):
- PCBD2 (pterin-4 alpha-carbinolamine dehydratase 2): enables, IEA
- PCBD1 (pterin-4 alpha-carbinolamine dehydratase 1): enables, IEA
